Organism: Mus musculus
Source: Alliance of Genome Resources disease annotations
Evidence codes: IEA electronic annotation

Associated genes (1):
- Dpys: implicated via orthology, IEA based on DPYS (Hsa)

Disease: dihydropyrimidinase deficiency
A pyrimidine metabolic disorder characterized by a defect in the degradation of uracil and thymine resulting in elevated levels of 5,6-dihydrouracil and 5,6-dihydrothymine in urine that has material basis in homozygous or compound heterozygous mutation in the DPYS gene on chromosome 8q22.3.
Identifier: DOID:0111629
Synonyms: DIHYDROPYRIMIDINURIA; DPH deficiency; DPYSD; DPYS deficiency; DPYS-RELATED CONDITION; DPYS-RELATED DISORDERS
Parent terms: is a autosomal recessive disease; is a pyrimidine metabolic disorder
